Pou6f1 (POU domain, class 6, transcription factor 1)
Mus musculus, RegNetwork

Targets (339):
Hoxd12, Mir105, Mir1192, Mir1195, Mir130c, Mir145b, Mir1892, Mir1901, Mir1907, Mir1931, Mir1932, Mir1946b, Mir1949, Mir1954, Mir195b, Mir1961, Mir1963, Mir1969, Mir1971, Mir2136, Mir28c, Mir30f, Mir344i, Mir3470a, Mir3475,
Mir378c, Mir3964, Mir3966, Mir3970, Mir466q, Mir5046, Mir5100, Mir5106, Mir5114, Mir5116, Mir5118, Mir5120, Mir5123, Mir5126, Mir5130, Mir5135, Mir5709, Mir6237, Mir6240, Mir6336, Mir6337, Mir6338, Mir6340, Mir6345, Mir6346,
Mir6358, Mir6361, Mir6362, Mir6366, Mir6368, Mir6375, Mir6377, Mir6379, Mir6387, Mir6402, Mir6407, Mir6410, Mir6411, Mir6419, Mir669g, Mir669j, Mir669n, Mir681, Mir690, Mir694, Mir719, Mir7j, Mir804, mmu-let-7a-1-3p, mmu-let-7a-5p,
mmu-let-7c-1-3p, mmu-let-7c-5p, mmu-let-7d-3p, mmu-let-7d-5p, mmu-let-7f-1-3p, mmu-let-7f-5p, mmu-miR-101a-3p, mmu-miR-101a-5p, mmu-miR-101b-3p, mmu-miR-101b-5p, mmu-miR-106a-3p, mmu-miR-106a-5p, mmu-miR-10b-3p, mmu-miR-10b-5p, mmu-miR-1193-3p, mmu-miR-1193-5p, mmu-miR-1197-3p, mmu-miR-1197-5p, mmu-miR-1247-3p, mmu-miR-1247-5p, mmu-miR-1249-3p, mmu-miR-1249-5p, mmu-miR-1251-3p, mmu-miR-1251-5p, mmu-miR-125b-2-3p,
mmu-miR-125b-5p, mmu-miR-126-3p, mmu-miR-126-5p, mmu-miR-127-3p, mmu-miR-127-5p, mmu-miR-128-1-5p, mmu-miR-128-2-5p, mmu-miR-128-3p, mmu-miR-129-1-3p, mmu-miR-129-5p, mmu-miR-130a-3p, mmu-miR-130a-5p, mmu-miR-133b-3p, mmu-miR-133b-5p, mmu-miR-150-3p, mmu-miR-150-5p, mmu-miR-151-3p, mmu-miR-151-5p, mmu-miR-155-3p, mmu-miR-155-5p, mmu-miR-15a-3p, mmu-miR-15a-5p, mmu-miR-16-1-3p, mmu-miR-16-5p, mmu-miR-1839-3p,
mmu-miR-1839-5p, mmu-miR-1843a-3p, mmu-miR-1843a-5p, mmu-miR-187-3p, mmu-miR-187-5p, mmu-miR-1894-3p, mmu-miR-1894-5p, mmu-miR-18b-3p, mmu-miR-18b-5p, mmu-miR-191-3p, mmu-miR-191-5p, mmu-miR-1930-3p, mmu-miR-1930-5p, mmu-miR-1935, mmu-miR-193a-3p, mmu-miR-193a-5p, mmu-miR-193b-3p, mmu-miR-193b-5p, mmu-miR-1957a, mmu-miR-1964-3p, mmu-miR-1964-5p, mmu-miR-196a-1-3p, mmu-miR-196a-5p, mmu-miR-19b-2-5p, mmu-miR-19b-3p,
mmu-miR-201-3p, mmu-miR-201-5p, mmu-miR-203-3p, mmu-miR-203-5p, mmu-miR-204-3p, mmu-miR-204-5p, mmu-miR-206-3p, mmu-miR-206-5p, mmu-miR-20b-3p, mmu-miR-20b-5p, mmu-miR-211-3p, mmu-miR-211-5p, mmu-miR-216b-3p, mmu-miR-216b-5p, mmu-miR-23b-3p, mmu-miR-23b-5p, mmu-miR-24-1-5p, mmu-miR-24-3p, mmu-miR-27b-3p, mmu-miR-27b-5p, mmu-miR-28a-3p, mmu-miR-28a-5p, mmu-miR-297b-3p, mmu-miR-297b-5p, mmu-miR-297c-3p,
mmu-miR-297c-5p, mmu-miR-3062-3p, mmu-miR-3062-5p, mmu-miR-3063-3p, mmu-miR-3063-5p, mmu-miR-3066-3p, mmu-miR-3066-5p, mmu-miR-3067-3p, mmu-miR-3067-5p, mmu-miR-3070a-3p, mmu-miR-3070a-5p, mmu-miR-3070b-3p, mmu-miR-3070b-5p, mmu-miR-3071-3p, mmu-miR-3071-5p, mmu-miR-3073b-3p, mmu-miR-3073b-5p, mmu-miR-3074-1-3p, mmu-miR-3074-2-3p, mmu-miR-3074-5p, mmu-miR-3075-3p, mmu-miR-3075-5p, mmu-miR-3084-3p, mmu-miR-3084-5p, mmu-miR-3087-3p,
mmu-miR-3087-5p, mmu-miR-3096a-3p, mmu-miR-3096a-5p, mmu-miR-3098-3p, mmu-miR-3098-5p, mmu-miR-3099-3p, mmu-miR-3099-5p, mmu-miR-30a-3p, mmu-miR-30a-5p, mmu-miR-3100-3p, mmu-miR-3100-5p, mmu-miR-3108-3p, mmu-miR-3108-5p, mmu-miR-3109-3p, mmu-miR-3109-5p, mmu-miR-320-3p, mmu-miR-320-5p, mmu-miR-323-3p, mmu-miR-323-5p, mmu-miR-324-3p, mmu-miR-324-5p, mmu-miR-325-3p, mmu-miR-325-5p, mmu-miR-329-3p, mmu-miR-329-5p,
mmu-miR-344-3p, mmu-miR-344-5p, mmu-miR-344c-3p, mmu-miR-344c-5p, mmu-miR-344f-3p, mmu-miR-344f-5p, mmu-miR-345-3p, mmu-miR-345-5p, mmu-miR-3471, mmu-miR-362-3p, mmu-miR-362-5p, mmu-miR-363-3p, mmu-miR-363-5p, mmu-miR-365-2-5p, mmu-miR-365-3p, mmu-miR-378a-3p, mmu-miR-378a-5p, mmu-miR-380-3p, mmu-miR-380-5p, mmu-miR-383-3p, mmu-miR-383-5p, mmu-miR-423-3p, mmu-miR-423-5p, mmu-miR-425-3p, mmu-miR-425-5p,
mmu-miR-431-3p, mmu-miR-431-5p, mmu-miR-433-3p, mmu-miR-433-5p, mmu-miR-466a-3p, mmu-miR-466a-5p, mmu-miR-466b-3p, mmu-miR-466b-5p, mmu-miR-466c-3p, mmu-miR-466c-5p, mmu-miR-466d-3p, mmu-miR-466d-5p, mmu-miR-466e-3p, mmu-miR-466e-5p, mmu-miR-467a-3p, mmu-miR-467a-5p, mmu-miR-467b-3p, mmu-miR-467b-5p, mmu-miR-467c-3p, mmu-miR-467d-3p, mmu-miR-467d-5p, mmu-miR-471-3p, mmu-miR-471-5p, mmu-miR-490-3p, mmu-miR-490-5p,
mmu-miR-491-3p, mmu-miR-491-5p, mmu-miR-494-3p, mmu-miR-494-5p, mmu-miR-500-3p, mmu-miR-500-5p, mmu-miR-501-3p, mmu-miR-501-5p, mmu-miR-505-3p, mmu-miR-505-5p, mmu-miR-509-3p, mmu-miR-509-5p, mmu-miR-511-3p, mmu-miR-511-5p, mmu-miR-5129-3p, mmu-miR-5129-5p, mmu-miR-543-3p, mmu-miR-543-5p, mmu-miR-547-3p, mmu-miR-547-5p, mmu-miR-551b-3p, mmu-miR-551b-5p, mmu-miR-5615-3p, mmu-miR-5615-5p, mmu-miR-615-3p,
mmu-miR-615-5p, mmu-miR-6416-3p, mmu-miR-6416-5p, mmu-miR-6537-3p, mmu-miR-6537-5p, mmu-miR-6540-3p, mmu-miR-6540-5p, mmu-miR-666-3p, mmu-miR-666-5p, mmu-miR-669a-3-3p, mmu-miR-669a-3p, mmu-miR-669a-5p, mmu-miR-669c-3p, mmu-miR-669c-5p, mmu-miR-669k-3p, mmu-miR-669k-5p, mmu-miR-679-3p, mmu-miR-679-5p, mmu-miR-683, mmu-miR-684, mmu-miR-744-3p, mmu-miR-744-5p, mmu-miR-758-3p, mmu-miR-758-5p, mmu-miR-802-3p,
mmu-miR-802-5p, mmu-miR-883b-3p, mmu-miR-883b-5p, mmu-miR-9-3p, mmu-miR-9-5p, mmu-miR-92a-2-5p, mmu-miR-92a-3p, mmu-miR-92b-3p, mmu-miR-92b-5p, mmu-miR-99a-3p, mmu-miR-99a-5p, Pou4f2, Pou6f2, Stat3
